Organism: Rattus norvegicus
Source: miEAA, GO Annotations indirect mature

microRNAs (3):
- rno-miR-199a-5p
- rno-miR-181c-5p
- rno-miR-27a-3p

microRNA set: cellular response to oxidised low-density lipoprotein particle stimulus (GO:0140052)
